Organism: Homo sapiens
Source: Harmonizome dataset DepMap CRISPR Gene Dependency
Set type: cell line
Association: gene-cell line associations by sensitivity of cell line to gene knockdown
Measurement: relative cell proliferation

Genes (315):
GPR88, PRSS36, TSPAN15, ITGAM, GAL3ST1, FTMT, COX6A2, NKX2-1, CDH23, HRAS, PALMD, SOWAHD, C10orf105, COL11A1, OR13C4, PYDC1, GSTM5, WBP2NL, SLC29A3, C1QL2, KCNMA1, PSMD10, TP53I11, SEL1L2, RHAG,
HCN1, GRAMD1B, PAX1, BMP15, PALD1, ZNF843, UNC5B, OR5B2, PRICKLE1, KCNA3, PLAAT4, RET, CELF4, PLA1A, DENND2D, INKA2, ST14, GDF2, COL27A1, NEXMIF, NRXN1, EPS8L3, DUSP13B, NDST2, GIMAP6,
DEFB115, RASGEF1A, FAM110B, LRRC20, TRIM72, NAGA, NPAP1, OR13A1, NPBWR1, KAT6B, CHRFAM7A, OR6C68, AHSP, PAPPA2, MYOZ1, C1orf52, UBL4B, RNF150, COL24A1, OCA2, SMYD1, TNNI2, UNC5D, FNDC7, LARGE2,
MYBPHL, AP3M1, TMEM26, ZNF488, DOCK3, ANKRD31, MCM9, KCND3, SHISA2, GNA14, TP53BP1, C19orf12, XKR4, SLC25A52, CHIA, ITGA7, CNTN1, MUC6, GOSR1, GPR174, AOC1, EN2, APOBEC3D, GSG1L, CFAP95,
PKNOX1, PHETA2, TMEM171, NPFFR2, PRKACG, RASEF, TBATA, SBSPON, KCNB2, AJM1, RAF1, OGDHL, BCKDK, DLL4, MDFI, TBC1D20, CXCL12, RHOC, CHRM4, TMEM273, OLFM3, KY, ANTXRL, EDAR, CFAP100,
GRIN3A, PDE4D, UGT2A1, UROC1, RBP3, CHAT, KCNA10, GDA, NUTM1, CFAP276, APBA2, GLI2, AVPR1B, FUS, OR5B12, SUSD2, NPAS3, LRRC39, ACTBL2, TMPRSS11E, SLC2A11, RAB18, OR6C4, ZNF285, CD53,
JAKMIP1, BTBD8, HS3ST1, KCNC4, KIF12, SLC22A11, OR13C8, SYPL2, DOK1, NODAL, RYR3, GABRQ, AKR1B15, ZNF618, SMARCD3, LYPD1, OR51B4, ABCA4, PACSIN3, SHOC2, OR7G1, ALX4, CLRN2, PTGFRN, MOV10,
NEUROG3, VSIG4, OR1M1, HOXD9, VEGFB, ALX3, MPPE1, DNAH6, SHLD1, CLIC5, VCAM1, SYT6, FOXE1, SMKR1, ZNF679, ADRA2B, SLC6A17, CUX2, ASS1, METTL22, ZFYVE19, SPTBN2, C15orf62, SPN, EDC4,
BMF, SLC38A9, SLC7A1, SLC47A1, AVPR1A, EMX1, RGSL1, PLXNA1, ITGAD, MAL, KLHL1, PTAR1, MAP1LC3B2, NSRP1, ABCB4, BRINP2, RHO, CST6, DNAI3, LIG1, ADORA2A, ATP10A, IMPDH1, APBA1, TEPSIN,
CRYGB, HOXC11, SH2B1, SLC18A3, TAGLN, MCFD2, TPPP2, CR1L, NEK11, DAPK1, STK40, PIGR, HOXC12, PARM1, HMGN4, NDN, SRCIN1, OR4X1, OR9A2, SRGN, ST6GALNAC3, TEX35, RXRG, TMC1, RASGRP1,
DNAH7, CNTNAP3B, REG1A, MAGEA6, FSCN2, BTBD6, C1orf162, DDIT4, GPR149, RBM18, CNTFR, F2, AMPD1, SCFD2, UPK1B, ADAMTS8, CHST1, POU6F1, ZNF646, EFCAB12, KLF15, NUAK2, TACSTD2, SIX6, MEIS3,
SLC44A3, SLC46A2, CD38, GBP5, TYRO3, LCE3C, ARID5A, SIGLEC8, INMT, NYAP2, RC3H1, ACKR5, CASQ2, ALOX5, AMN, KCNJ3, TMBIM6, MCOLN2, NLGN3, KCNJ4, SPANXN1, CLEC4M, RBP4, COL22A1, ZNF658,
PSRC1, ACVR1B, FRMPD2, DIRAS2, CD180, JUN, OLFML3, TMEM229A, CCL19, OLIG1, RANBP3, CHID1, SLC44A5, NUTM2A, BCL2L15

Set: NCIH1915
Large Cell Lung Carcinoma cell line (Cancer Dependency Map)
Link: https://depmap.org/portal/cell_line/ACH-000434
